# tbp-1 (TATA-box-binding protein)

Organism: Caenorhabditis elegans
Source: TransmiR v3, ChIP-seq

Level 1: binding at a predicted promoter (14):
- cel-mir-1830
- cel-mir-230
- cel-mir-237
- cel-mir-239a
- cel-mir-249
- cel-mir-356a
- cel-mir-4936
- cel-mir-4938
- cel-mir-51
- cel-mir-52
- cel-mir-5593-2
- cel-mir-58a
- cel-mir-79
- cel-mir-8201

Level 2: binding at a promoter supported by high-throughput data (17):
- cel-mir-1823
- cel-mir-2215
- cel-mir-229
- cel-mir-235
- cel-mir-35
- cel-mir-36
- cel-mir-37
- cel-mir-38
- cel-mir-39
- cel-mir-40
- cel-mir-41
- cel-mir-54
- cel-mir-55
- cel-mir-56
- cel-mir-64
- cel-mir-65
- cel-mir-66
